# Plasmablast, Breast, Breast Cancer

Organism: Homo sapiens
Source: CellMarker 2.0
Tissue: Breast
Condition: Breast Cancer

Marker genes (1):
- JCHAIN (joining chain of multimeric IgA and IgM): experiment (PMID 34493872)

Cell Ontology: CL:0000980
Papers: A single-cell and spatially resolved atlas of human breast cancers. Nature genetics 2021 (PMID 34493872)
